GO term: RNA polymerase II transcription regulator complex
Species: Candida albicans SC5314
Database: Gene Ontology annotations
Description: A transcription factor complex that acts at a regulatory region of a gene transcribed by RNA polymerase II.
Identifier: GO:0090575
Parent terms: is a transcription regulator complex; is a nuclear protein-containing complex
Child terms with annotated genes: transcription factor TFIIH core complex (4); transcription factor TFIID complex (16); transcription factor TFIIA complex (2); transcription factor TFIIE complex (2); transcription factor TFIIF complex (3); transcription factor TFIIH holo complex (10); CCAAT-binding factor complex (5); MBF transcription complex (4); SBF transcription complex (4); core mediator complex (10); transcription factor TFIIK complex (2)
Aspect: cellular component
Evidence codes: IBA biological aspect of ancestor; IEA electronic annotation

Genes annotated directly (5):
- CAP1 (DNA-binding transcription factor): part of, IEA; IBA
- FCR3 (Fcr3p): part of, IBA
- HAP43 (Hap43p): part of, IBA
- PHO4 (phosphate-sensing transcription factor): part of, IBA
- SKN7 (kinase-regulated stress-responsive transcription factor): part of, IEA

Further genes annotated to more specific terms (50):
CAALFM_C303930WA, CAALFM_C404120CA, MBP1, TFG1, TAF145, TSM1, CAALFM_C600640CA, MED4, CAALFM_C201490CA, CAALFM_C306170CA, CAALFM_C107280CA, TAF19, MED18, HAP31, TAF10, SOH1, TAF14, TAF12L, MED19, CAALFM_C202500WA, SWI6, MED17, CAALFM_C210680WA, HAP3, CAALFM_C503830CA,
CAALFM_C110120CA, TAF4, SWI4, TAF12, CAALFM_C107810CA, CAALFM_C205860CA, CAALFM_C306550CA, CAALFM_C101820CA, TOA2, CAALFM_CR04450CA, HAP5, TFB3, TAF60, HAP2, CAALFM_CR05560WA, CAALFM_C403090WA, MED14, MED8, CAALFM_CR02970CA, TFA1, MED7, KIN28, CAALFM_C306350WA, CAALFM_C200220CA, CGA1
